microRNA set: GAGE1
Species: Homo sapiens
Database: miEAA, miRTarBase mature

microRNAs (15):
hsa-miR-1193 hsa-miR-135a-5p hsa-miR-135b-5p hsa-miR-2467-5p hsa-miR-3188 hsa-miR-335-5p hsa-miR-3681-5p hsa-miR-3691-5p hsa-miR-3975 hsa-miR-432-3p hsa-miR-4649-3p hsa-miR-485-5p hsa-miR-5186 hsa-miR-6849-5p hsa-miR-6884-5p
